# neovascular glaucoma

Organism: Xenopus tropicalis
Source: Alliance of Genome Resources disease annotations
Evidence codes: IEA electronic annotation

A glaucoma characterized by narrowing of the anterior chamber angle secondary to neovascularization along the iris and iridocorneal angle such that the aqueous fluid outflow is blocked and intraocular pressure becomes inappropriately elevated leading to optic nerve damage and visual field loss. Neovascular glaucoma has symptom progressive peripheral vision loss, decreased vision, and pain, redness, and headache in acute cases. Neovascular glaucoma can be related to abnormal angiogenesis with ischemic retinal diseases, inflammation, diabetes mellitus, intraocular malignancy, and autoimmune diseases.

Associated genes (4):
- edn1 (endothelin 1): marker via orthology, IEA based on EDN1 (Hsa)
- vegfa (vascular endothelial growth factor A): marker via orthology, IEA based on VEGFA (Hsa)
- il6 (interleukin 6): marker via orthology, IEA based on IL6 (Hsa)
- vegfb (vascular endothelial growth factor B): marker via orthology, IEA based on VEGFA (Hsa)

Identifier: DOID:1687
Synonyms: neovascular glaucomas; secondary angle-closure glaucoma with rubeosis
Parent terms: is a glaucoma
